NFIA (nuclear factor I A)
Homo sapiens, ChEA3 tissue library, all tissues

Content: genes co-expressed with the factor in samples of this tissue

Co-expressed genes (300):
NFIB, NEUROD6, BCL11A, SOX5, SOX11, AMER2, BCL11B, SLC24A2, DPYSL2, KCNQ3, ZNF429, FOXG1, SOX4, AKT3, ETNK1, PTBP2, CNTNAP2, NBEA, RUNX1T1, FAT4, NUDT3, CTTNBP2, ADD2, RO60, TCF4,
MARCKS, MAP1B, DAB1, C3orf70, NTRK3, AP000349.1, AP000349.2, ZNF286B, MYT1L, THSD7A, SRSF6, FAM171B, ZNF286A, DCX, GRIA1, LRRTM4, MAP2, PIGB, ZFPM2, MARCHF6, CORO2B, CSRP2, LRRC49, XPR1, SGPL1,
SUGT1, LCOR, PGAP1, MASP1, HNRNPA3P11, TP53BP1, TAF5, SETBP1, VN1R76P, KAT6B, PLPPR1, SRGAP2B, CCND2, SNCAIP, CDH7, HECW1, RP11-212F11.1, EFR3B, ZNF605, PABPC1P11, SHISA2, LRRC1, NHSL1, ITGB8, CTC-278L1.1,
FAM117B, CACNA1E, RP4-669P10.19, LMO3, EPHA7, HMGCS1, PHACTR3, IL1RAPL2, CASP2, HDAC9, ADAMTS3, RP4-635E18.9, HNRNPH1, SLC35F1, CEP95, USP46, ST8SIA1, SKA2, MID1, ACVR2A, ST6GAL2, SBNO1, TBC1D24, TTC3, KCNV1,
RASGEF1B, RIMKLB, WNK3, TEX9, EPHA4, SRGAP2C, WTAP, MPPED2, FOXN2, ZFP1, SLC44A5, GRIA3, TUBA1A, ENAH, NLGN1, NDST4, OGA, ADNP, ZBTB18, RSF1, RP11-258C19.4, CTC-359D24.3, CDON, RFTN2, CBX5,
PPP2R2B, RP11-392A14.9, EGR1, ARRDC3, RP11-545E8.1, ATRX, STMN1, MARK1, POGZ, APC, ING3, AP002962.1, CEP15, TIGD1, FGD4, ARID2, KLHL28, USP3, RP11-619A10.1, AL365202.1, FAM110B, CREB5, KCNH7, JAKMIP2, LIX1,
PER2, BICD1, RP11-409K15.1, TMEM256P2, DOK6, RFX4, HUNK, JAM2, UBTFL11, LRRC37BP1, TACR1, ZNF835, TMEM33, GPR12, PRR3, SRGAP3, DGKB, RBPJ, PPP1R12A, SLC6A15, DSCAML1, RNF182, CPNE6, PTPRZ1, TIAM2,
GRIK3, NKAIN3, CASK, ZNF72BP, NREP, WNT8B, SLC22A25, AKAP9, RUFY3, ZNF124, SEMA3A, OPCML, SRGAP2, RP11-460G11.2, NCAM1, PHIP, RP11-708L7.7, EMX1, RP11-460E7.8, EPHA5, GPR161, NOL4L, ZFAND6, ARX, EML1,
RP11-113D6.10, EFCAB7, GPR156, GPM6B, CDH6, PSMG4, SRSF3, DYNAP, PDE1A, USP31, SYNE2, NPAP1P3, RSPO2, AEBP2, KCTD6, PDS5B, TMEM47, DNAH10OS, ZNF300P1, TSC1, RP11-455G16.1, RP1-308E4.1, RP11-166O4.4, TIAL1, KAZN,
PTPRD, GSTA4, AC007326.9, TULP4, ZNF84, CLCN3P1, IQCF3, ANKRD10, PON2, ANK2, HSD17B7, ARL17B, MTND1P32, AC000041.10, AGO3, RRP15, RPL29P23, MECOM, BEND6, GGNBP1, PPFIA2, EFCAB5, ZDHHC15, RP11-646I6.3, BCHE,
ST18, CHD9, SLC22A23, RP11-180P8.5, ZNF518B, AC007906.1, ZNF37BP, ELAVL4, PRKCA, WDR93, CEP162, PUM2, TRMT9B, CELF2, CTD-2206N4.4, HECW2, ELOVL6, TAF7L, IGSF21, SRRM4, ZNF570, CSNK1A1, ZNF224, KIF21A, AC244489.1,
TENM4, DHX36, AL138479.3, INTU, FAM13C, SMIM18, FUT9, ALG9, THAP12P9, SHPRH, PES1P2, TMEM178B, MIR1915HG, CC2D2B, SRSF12, SYN3, QTMAN, ANGPTL1, NLGN3, MAGI2, RP11-677M14.5, SLC1A3, C9orf72, GRIA2, TRIM2
